decreased histone H3-K4 dimethylation during vegetative growth
Schizosaccharomyces pombe, PomBase single-locus phenotype annotations

A cellular process phenotype observed in the vegetative growth phase of the life cycle in which dimethylation of lysine at position 4 of histone H3 occurs to a lower extent than normal.

Identifier: FYPO:0002367
Synonyms: decreased histone H3 K4 dimethylation during vegetative growth; decreased histone H3K4 dimethylation during vegetative growth; decreased histone H3K4me2 during vegetative growth; decreased histone lysine H3 K4 dimethylation during vegetative growth; reduced histone H3-K4 dimethylation during vegetative growth
Parent terms: is a decreased histone H3-K4 methylation during vegetative growth
Child terms with annotated genes: decreased histone H3-K4 dimethylation at protein coding gene during vegetative growth (1)

Genes whose perturbation gives this phenotype (3):
- sam1 (S-adenosylmethionine synthetase): sam1-1 (amino_acid_mutation, Not assayed or wild type, Western blot assay) PMID:30240645; sam1-3 (amino_acid_mutation, Not assayed or wild type, Western blot assay) PMID:30240645
- ash2 (Set1C complex and Lid2 complex subunit Ash2-trithorax family): ash2delta (deletion, Western blot assay) PMID:25252312
- spt6 (transcription elongation factor Spt6): spt6delta (deletion, Chromatin immunoprecipitation experiment) PMID:23851719; spt6-K20 (partial_amino_acid_deletion, Not assayed or wild type, Chromatin immunoprecipitation experiment) PMID:23851719
